Organism: Homo sapiens
Source: Harmonizome dataset ENCODE Histone Modification Site Profiles (part 1 of 2)
Set type: histone modification site profile
Association: gene-histone modification site profile associations by modification of histone near gene in cell line
Measurement: histone DNA-binding by ChIP-seq

Genes (3836):
SNORD75, TTLL12, BCAS2, TRAM1L1, ZNF337, ACTR6, CYB561A3, ZNF132, TUT1, CBY1, ZNF530, SLC25A4, FBXW9, TMEM147, MIR4458, MPP4, LOC344967, JUNB, NELFB, ARL6, FBXO17, KLHL26, NCKAP5, MT1E, DENND10P1,
LRRC46, POLM, INKA2, DSCC1, MIR618, SMDT1, CUL9, BAK1, AURKB, EID1, ACOT2, SNORD25, KLF2, CCDC124, VPS11, ATG2B, GUSBP11, SNORD10, PDK1, PTGR1, RHOT2, POLH, LENG1, MAT2A, PDP1,
SNORA80E, ASAH2B, RABL2A, CAMK1, BANF1, PSMA7, GPR137B, SLC12A9, PPP1R3D, DFFB, POLQ, RIDA, PKIG, HIP1, ALG8, MYRF-AS1, IRX5, KLHL17, GSTZ1, SNORA28, DCTPP1, DUSP23, MTRES1, GPRC5A, GFUS,
ULK2, USP30, CPS1, CIAO3, HAUS7, HMCN1, CRIPT, ARV1, CHEK2, THBS3, MCEE, MCOLN1, CETN4P, SNRNP25, RCN2, ECSIT, ZNF611, TNFAIP6, TMEM107, PSRC1, TCIM, SNORA71A, REXO1, DNAJC18, DTX3L,
HTRA2, NR2C1, TRPT1, ALG3, NUFIP1, BCKDHB, SPHK1, POLR1G, IPMK, TIMM29, PAFAH2, C9orf40, CHML, ALG10, CCNK, DAGLA, ZBTB3, DHDDS, TEFM, CENPS, LCTL, PYGL, ZNF470, MAP9, SCARNA6,
ZNF682, PAG1, ABITRAM, ESR2, ELOA, UNC119, ZNF875, HTATIP2, ZSCAN21, PLEK2, FECH, POP1, WDR77, SLAIN1, MAN2B1, TMX4, EMC10, HASPIN, PCGF2, TIMP1, ARHGAP35, MCM5, TXNL4B, MIEF2, RAN,
CDS2, CLPP, ZFYVE26, WDR70, ISOC1, WASH3P, ZNF286A, ZNF615, PER1, SOX12, APLF, HOMEZ, THOC5, LRRC24, ACTR8, BNIP1, XAB2, MTMR11, RAD51D, MIR762, NIPAL1, CHMP1A, SNORA65, SNORD28, MIRLET7E,
HAX1, C8orf48, SLC4A8, DNTTIP1, COX5B, RPS28, MPV17L2, CPNE3, PILRB, IFT52, SNORA78, RUNDC1, FAM156A, NPHP3-ACAD11, FZD7, GTF3C6, STXBP1, MTRNR2L3, SIN3B, GINS4, MSX1, BCAT2, XPC, MIR1-2, TAS1R1,
DELE1, NSMCE4A, BTBD2, HEXD, GALNT15, SNORA5B, EIF1B, TRMT10B, RPL27, ATG9A, SNORA52, IFT38, NRBP2, ADAMTS16, KRI1, MITD1, GINS3, DGAT1, NQO2, MGST2, FOXS1, IER5L, ADCK2, PSENEN, TMUB2,
MRM2, RFX5, PSMB3, MIR4740, SDHAF2, ZNF417, ASNSD1, ZNF517, PLD2, SETD6, RFX1, SPIN3, ARHGEF10, COPRS, RETREG2, ZNF747, SNORD139, IGFBP6, ZNF276, TMEM132A, GSTA4, COLGALT1, NMB, SET, H2AC18,
PMS2P5, SNORD21, GATD1, ANKH, HSD17B4, RMDN1, MAP3K8, GOLGA8A, HELZ2, APH1A, MUTYH, ZNF2, ZKSCAN4, ACD, PRKCSH, XPO5, RHOB, MIR330, MRFAP1, HDHD3, SNORD99, ANKRD54, MIR567, CEBPZ, ZNF689,
SNORA63, ZNF785, PABIR3, RBM42, MIF, GSTM3, KCTD2, TAMM41, SNORA4, MIR3146, AKAP5, ZNHIT1, TIMM23, MLLT11, MIR185, SNORD37, ATN1, CRIP2, NOL8, LRFN3, MIR26B, ANKRD36B, ZNF696, ATP2A1, USP20,
SPNS1, USP40, ZNF252P, STX17, NAA38, PDP2, PRPF38A, TFAP4, TIGD1, ZNF45, ZNF333, BIVM-ERCC5, SLC35G1, ZNF318, SRD5A3, HROB, GEMIN6, GCC2, PIGQ, METTL18, ABCC5, POLR2J4, DEPDC5, DYNLT2B, VAMP2,
ZNF37BP, LAP3, NEMP1, BBS7, SNORD15B, U2AF1L4, CENPP, NUPR1, EXOSC6, ABCB6, MTMR14, GTPBP6, SLC2A13, NID1, APEX2, DRP2, CTU1, MTX3, SNHG12, MCAT, NOMO2, PSMC3, PPOX, KCTD8, SNORA7B,
KANK2, INTS3, INTS15, RNH1, C12orf43, ZNF773, UBE2C, TSPYL3, TANGO6, INAFM1, PKMYT1, GPATCH1, ALG12, RABAC1, TMEM179B, SNORD1A, TRIM45, SNORD117, SELENOO, SNORA50C, ZNF222, DDHD2, C9orf78, DNAJB11, AGFG2,
SLC67A2, GRWD1, SNORD69, DDX11, NHERF2, PSME3IP1, YBEY, CARD8, RPS13, RAB36, UFL1, TAF3, ZNF473, SMG8, ACAA1, PCGF6, MIR4757, NKIRAS1, MVD, DPY19L4, ZNRD2, PLSCR3, HLA-E, NPEPPS, OSBPL7,
SPATA7, BMPR1B, MRPL49, KCTD12, CDCA3, ZNF397, SCARNA9L, CEBPD, ITGB3, ZNF579, GPC2, GLYCTK, NUP133, PEX6, EPB41L5, NDUFA1, LOC284023, MRPL41, USP49, EXD3, CC2D1A, LPCAT4, PMF1, LIMK2, GABPA,
AKR1A1, STEEP1, HNRNPA2B1, COMMD3-BMI1, NDUFB8, PCNA, HS1BP3, ZBED8, OLFML3, RBAK-RBAKDN, ZNF780A, MIR4762, TMEM141, TMEM230, PRPF31, ATP5ME, KLC2, PIK3IP1, PIAS3, TST, ABT1, TONSL, RBSN, CORO7, NIPSNAP1,
ZNF593, PHKG2, RPL23AP64, ZNF585A, TYW1, ECHS1, ITPKB, GLIS2, SLC26A6, ENDOG, ERVK13-1, UQCC6, ALAD, LOC100130451, PHB2, LURAP1, PRCP, ZNF559, ING5, DORIP1, LOC641367, DHRS4, D2HGDH, FBXL22, LOC389906,
DDIT4, SLC17A5, EFCAB14, LOC100134868, RPPH1, ZNF568, FZD5, TAX1BP3, INTS2, MIR564, MORN4, VPS18, PIGB, SPG11, EFCAB6, HEATR5B, MSRB2, ZNF425, FBXL6, EPB41L4A-AS1, ZNF160, CYS1, TMEM98, PROCA1, APOBEC3F,
UNG, ANAPC4, C2orf76, EIF2B5, GIGYF1, PDCD7, TRIM5, PHF8, TECR, MSRB1, ADGRE5, SNORA10, EFNA1, PTRH1, TIPIN, ZNF286B, SLC25A19, BLOC1S4, CAVIN3, CCDC66, DPAGT1, CLDN11, RPL41, CISD2, MIR4745,
PIMREG, STK16, FAM185A, LOC728752, C6orf120, TMEM9, ARHGAP33, ATPAF2, CEP126, NSMCE1, LOC100132356, MST1, CITED2, SORD, PRKAB1, C19orf25, CNTROB, ING4, MDGA1, RGS17, ZNF343, DEF8, MAP3K10, TAF9B, CAD,
CBR1, TMEM169, MIR3162, CHEK1, DEPDC7, ZNF493, SNORA80A, NDUFAF8, NDUFA7, EBNA1BP2, MCM10, LOC100505718, ZNF77, SYNGAP1, DDA1, SNAPC4, ZMAT5, EOLA2, SNORD9, COX6B1, NUP188, MPP3, UXT, NDUFS7, PDRG1,
MAGI2, PGM3, ATP5PB, TRIM22, SNORD121B, BUD13, DPY19L3, TMEM205, CFAP61, TOE1, PLCD1, SAPCD2, MYG1, AP1S1, TERF2IP, PNPLA3, GSTM1, SHPK, TEDC2, NUCB1, LPXN, ZNF436-AS1, TVP23C-CDRT4, MAP3K13, MTFMT,
HSDL2, SLC38A9, LIAT1, GJB7, PIGH, ZNF398, ARL6IP4, CYBA, CYP2U1, SLC3A2, UROD, FASN, APH1B, TTF1, NARS1, GPATCH4, SERPINE1, MRPS21, PRDX5, GAA, SNORD126, MRPL15, SNHG5, ZRSR2, MIR152,
RPS27A, FPGT, DNAJC28, EMX2, KCNN4, TMEM183A, LOC100506713, SELENOM, SNORD65, CCP110, C12orf57, GINS2, CBS, ZNF492, AGGF1, SH3BP1, FAABTP, GPN2, ZBTB4, KIF18A, SNORA67, COX17, GCDH, LRRC14, ARAP3,
ATP6V0A1, BRF2, WDTC1, RPS27, EIF3K, ZNF691, COQ7, LOC339803, COA6, AUNIP, MIR301B, SEPTIN5, REEP4, B2M, GARIN5A, BCAS4, TMEM154, TUSC2, ZNF420, MIR578, TOMM6, ZNF699, MTHFSD, IDH3G, CREBRF,
ZBTB48, FKBP11, PAX6-AS1, BEX4, PEX39, CDKN2D, SNORA23, ZNF461, EID2B, EIF2B3, ARMC5, TRMT44, SNORD96A, SNX32, ZNF768, ZNF175, MAGOHB, UBA52, ZSCAN22, ZNF684, MFF, LOC100506314, SLC60A2, ZNF331, CYP2R1,
SNORD1B, PSME3, HSD11B1L, MIR19B1, FAM168B, ZSCAN25, SHMT2, MXI1, RPP30, LY6E, ICMT, RALGAPA2, PLEKHG4, MYL6B, TGFBI, MIR4536-1, CCZ1B, CENPQ, ABCF2, CWC25, SYNE2, MOB3C, FKBP8, MAVS, PGF,
SUMO1P3, NT5C3B, VPS33A, ZNF140, POPDC1, RRP9, ZNF287, LOC100507564, ZNF252P-AS1, TCTN3, TMEM242, ZNF542P, SNORA51, NHSL1, VAX1, SNORD46, TGFB1I1, SNORD30, SMUG1, C14orf93, CLN3, PLGRKT, LIPG, GALNT11, PLEKHM1P1,
CNRIP1, SCARNA16, POLR2C, FOXF2, TFPI2, DRC9, MRPL9, FAM135A, SLC35B1, TWF2, FAM76B, MANEA, SF3B5, DDX19A, DDX59, AGPAT1, TMEM209, ZBTB37, ANGPTL7, EFNA4, EIF4E2, NPC2, PPARA, LIMCH1, EXOC7,
PIGM, SMCR8, VPS28, TAS2R20, GBA1LP, CCDC28A, TCEANC, ZNF431, CDC26, JTB, SAMD14, SMARCAL1, HDGFL2, IL11RA, ZIC1, SNORD70, MRI1, FANCE, CRNDE, FAM171B, SNORA27, CDAN1, UCK1, TMA7, GALNT4,
DOLPP1, SNORD105B, GEMIN8, NETO1, ERMARD, SNORD102, POP4, AKTIP, ATP5MC1, GJC2, JKAMP, MIR4646, PEMT, SYNJ1, GYG1, ODF2, OXLD1, DENND1A, IFT43, POC1A, DCPS, GADD45GIP1, UQCC2, TMEM183BP, PTPRS,
TNRC6B, POP5, ZFP28, PMEL, SEC61A2, FAHD1, ARL4D, BRI3BP, MXRA7, EMP3, THEM4, CUTC, MZT2A, PM20D2, AKT1S1, POLE2, SNORD87, CHD3, CTSL, ZNF14, ERN1, YJU2, INO80B, CCDC59, C5orf34,
FAU, TSC2, SH3BGRL3, MKNK1, CIT, SERPINB8, BTBD19, DACT1, EIF1AD, MED1, RAD51AP1, PSTK, MIR4633, ATPAF1, SNORD33, PARP2, MIR663B, MIR4521, INTS10, DAPK1, PTGR2, DCXR, SNHG7, TOR1B, RRN3P1,
KIF27, BUD31, RHOT1, SNORD49B, DDX49, IQCB1, CCT6A2P, ZNF792, NMRAL1, FAH, HSD17B10, RSPH3, ZNF717, RBMX2, CISD1, RRP12, NAP1L5, ALDH1L2, FAM169A, HECTD3, UNK, POLR2E, PHF7, MIR215, MIR4516,
CDCA8, RPUSD1, BDH2, TMEM8B, HIRIP3, ZNF264, PNPLA7, TOP1MT, ARHGDIB, AK1, OPRL1, ZNF524, SGTB, MAZ, PIGG, ARX, ZNF784, ZNF790, DAB2IP, MMUT, HACL2, NAP1L3, LIF, ZNF771, NEK4,
ZNF675, NUP88, RPL15, RDH10, JPH2, SNHG32, ATP5PD, PRMT5, SAR1B, MLH1, DEMA1, FLYWCH2, ASB8, IL1R1, MGST1, NDUFA3, SASS6, ZNF706, GSTK1, MSI1, AHSA1, CSTF2T, MIR194-1, EXOSC10, NUMBL,
SNHG9, CORO7-PAM16, RPS21, SFMBT1, DENND4B, DSN1, CABLES2, SETDB1, GNPDA1, INTS4, KGD4, ZNF500, TBC1D13, S1PR2, GM2A, LOC100505666, LOC100506844, PPP1R13B, ARL4A, SART1, IQGAP3, SNHG8, TMUB1, TRIP10, APBA2,
STAU2, RCC1L, ACAD11, MPPE1, SYF2, ACTG1, PXMP2, THYN1, PEX5, FAHD2A, ZNF234, CDC40, LMAN2L, MIR4700, MYO19, FIS1, THOP1, MRPS23, PFKL, SLC61A1, PABIR1, HSCB, TRAPPC4, MRPS24, C18orf32,
MIR4305, NUDT22, BRMS1, GTF2F1, ORC1, ALG9, ZNF569, RRN3, FOCAD, SNORD83B, TYMS, BCL3, OAZ3, HNRNPUL1, CD302, TMED9, KRABD4, SNORD31, CTNS, WDR27, CDIPT, MFSD8, LINC00515, CIB1, TBC1D17,
POLR2L, ZNF765, TTC38, TUBA1A, CHST14, TARBP2, H3C10, SLC35A1, B9D1, IFT172, RANGRF, RABEP2, NDUFB7, SMPD1, LMLN, ZNF555, DNMT3B, ZNF681, DHX38, CACNB3, SMYD5, CBR4, ZNF35, ASPSCR1, GMIP,
SUN2, EXOC8, SDHAF4, CENPL, PRKRIP1, LCA5L, RRP7A, CENPH, CCDC57, LAMTOR5, USF1, NPDC1, EIF1, H2AC8, ZNF839, MIR4323, H2BC26, TIMM8B, NUP43, SNORD38B, PPIEL, COQ5, LIN37, CTNNBIP1, PRXL2B,
EIF3G, MBLAC1, SASH1, PPP2R5B, MIR550A1, ZNF229, FIZ1, ATG4D, SCAND3, GUSB, SAXO6, CAMKK2, TCEAL9, CASP6, MED12, ACTN3, ZNF502, ZNF16, SNORD11B, WASHC5, STAT6, TMED4, EME1, PMS2P4, MVK,
PLAU, MRPL30, POLE, GPHRA, CCDC8, POLR3K, TRMT61A, CENPI, SNORD42A, CEP41, FBXL20, DTNBP1, CALR3, GID4, FBXL19, INPP5B, NATD1, GPR108, ZNF607, MON1B, LRRIQ3, TET3, EIF2B1, VWA1, DNAJC27-AS1,
MIR4312, MCRS1, GBX2, LOC642361, LRRC8E, GDAP1, OSBPL11, KATNB1, ABHD3, NUCB2, FGF16, SNAPIN, FAM32A, H4C11, MAGEF1, ISOC2, NFKBIE, PRUNE1, BORCS8-MEF2B, TRPM4, STK11IP, NUDT12, YAE1, NKAPP1, GTF2H3,
BBS1, DLAT, ARMC7, POLDIP2, ZFP64, CENPK, EAPP, KHDC1, SHC4, MIR4517, MIR1292, NABP2, UBXN6, LYPD6, MECR, MIR1908, CEP97, ULK4, MRPL46, CETN2, NPHP3-AS1, MINDY1, BORCS6, TPRKB, MTHFR,
KATNIP, TIGD2, KLF10, LOC339874, BMP2, GSPT2, YRDC, SNORD48, AIFM2, APBB3, ANKRD1, RNF6, RBM19, CFAP57, CNN1, ZNF136, ZBTB33, METTL6, STX5, ZNF33B, GLOD4, NFKBIL1, MCCC1, RPL18A, TRPC1,
SPRTN, BTN3A3, EMC3, ALKBH1, SPATA33, ZNF443, TARS2, ALDH1A3, GDE1, MRPL50, PIGU, SNORD11, ENO4, LDAH, STRA13, ZNF783, ZNF446, WDR3, BCLAF3, SPACA6, ZNF613, HIKESHI, SLC16A4, SNORD34, CDK5RAP3,
TMEM267, CEP250, CIDECP1, REEP2, SERGEF, PCTP, THAP7, ZNF345, ST6GALNAC4, RUSC1, CBR3, PDPK1, H1-10-AS1, ANKRD24, COMMD1, FBXO21, CHCHD5, PACS2, KRT7, ZNF510, HMMR, SNORD50B, PDCD11, DOLK, FLOT2,
IGFBP3, GPR137C, GGT7, PLBD2, LOC391322, ATXN7L2, ENGASE, DRC4, DDRGK1, TP53I13, ZSCAN30, MPI, EPHB4, TPRG1L, MBTPS2, RPL23AP53, PCDHGA9, MRM1, EAF2, NOP16, CDK5R1, IVD, ZFP69B, ANKS6, RNF166,
KAT8, TXNDC11, RBM8A, SUPT4H1, DYNC2LI1, DYRK3, ZNF700, EDEM2, DMPK, IDH3B, ESYT1, CDK2AP2, HEMK2, C9orf43, C2CD2L, ACOX3, MIR4691, LOC220729, MIR629, MCAM, TMEM200C, ZNF32, SLC13A3, UFC1, PRKD2,
MCM2, PHTF1, SLC52A2, HUS1, SH2B1, RUSF1, CRTAP, GPR137, HINT3, GLMP, NEURL4, CCDC71, ZNF414, MIR3198-1, GEN1, SLC25A33, SNORA24, THAP7-AS1, PPP2R3B, AIFM1, ZNF782, AK9, USP21, IFT54, SNORA68,
ENTREP3, MTFR2, ZCCHC4, GON7, SNORD91B, RIMOC1, DOT1L, KDR, PTGS2, PSAT1, USP28, RECQL4, CD82, REX1BD, SIVA1, SDHAP1, PPP1R13L, MTRNR2L4, ALKBH3, EEF1AKMT2, ZDHHC24, OXNAD1, DNAJC4, PINK1, TMEM198B,
HDAC6, H3-3B, RNASEH2A, SBDS, RABL2B, SARM1, EID2, RPP40, MRPL17, SLC4A1AP, SLC35E3, SDF2L1, UTP6, CACTIN-AS1, SH3BGR, GCA, WFS1, PIDD1, RPS23, GABARAPL1, TMEM167A, ATP8B2, TBCCD1, FNDC4, BAD,
ZNF358, PLEKHG1, MIR637, LOC100499489, REC8, DUSP2, SNORA61, BTBD6, SYDE1, SECISBP2, HEBP2, WDR18, MRPS12, H1-10, LINC00471, SNORA62, SNORD71, LOXL3, GNPTAB, IRF2BP1, SNORD58C, POLR2G, TOP6BL, IGHMBP2, GNB1L,
GLA, IL32, ARHGEF18, SFXN2, NOVA1, SUMF2, NIPSNAP3A, TACO1, ZNF616, PIM2, TMEM41A, GOLGA1, SNORD50A, RBM45, BCL7C, TIMM50, GOLGA8B, RPL29, MMAB, CBX8, OGFOD3, PLD6, DKK1, RUVBL2, MOB2,
MRPL48, COQ3, TMEM160, NIT2, METTL26, KRT19, MARCHF1, EPM2AIP1, CLCN6, NME4, SNORD52, NFKBIA, PHF19, C7orf25, ID1, NME7, PIP4K2C, BOC, CCDC159, SEPHS2, RAB13, ZNF155, GRK2, SLC25A22, COMMD10,
LACC1, DECR2, MTFP1, CHKA, C5orf22, MIR3944, KCNK3, SLC9A8, CENPM, RFC5, CYCS, RNF40, SIGMAR1, NME6, COX7C, MED24, RMC1, CXXC1, HMGN2, MIIP, NHP2, PRIM1, TRMT6, IFT57, MDN1,
MIR3142, RNF5P1, ZNF441, DDX3X, SPRED3, HYI, PRXL2C, PSTPIP2, SCARNA2, C1orf220, PRR14, MPST, LY6E-DT, SLC35A4, DNAJB9, MIR3925, KIAA1958, TOP2A, PCDH1, ZNF324, LOC648987, PTOV1, MMAA, SLC2A3, PEX7,
SLC27A4, CDK2, IFIT5, GDAP2, TRIM38, CMTM4, SNORA13, ECM1, METAP1D, PACRGL, RBBP9, NSDHL, SNORA56, LTBR, NCBP2, SELENON, EEFSEC, FITM2, FTL, CASP9, PIN1, ZNG1E, RCE1, LPAR6, RPL35,
IDH1, SRM, LEKR1, MIRLET7G, C4orf46, ULK3, MTCP1, DRC10, MIS18A, ARRDC2, NLRP1, SYS1, BCS1L, CFAP119, CDK19, LOC100630918, NPB, POLD1, RPL8, SNORA60, MIR21, HECTD1, CHMP5, MED16, LINC00467,
MDK, ZNHIT2, SLC10A7, ZNF585B, NMNAT1, ZNF692, SIRT2, OTUB1, DENND2C, JMJD8, COPS7A, LRFN4, TRMT13, GLRB, DDX39B, LOXL4, YIPF1, YJU2B, ZNF561, STAG3L4, MIR603, ASAP3, MRPL28, POLR2J, CUTA,
KRT10-AS1, H2BC8, MGC72080, PARPBP, ANAPC16, CCDC87, KARS1, LOC100130950, GUF1, OGG1, SWT1, RPAP2, ZNF606, MEAF6, NDUFS8, GGA3, LOC100507373, VPS16, RSL1D1, H4C12, PPP1R14B, ANGPTL5, GPR3, TET1, MIR378D2,
LOC641746, ZNF544, JOSD2, CNPPD1, DIMT1, GPALPP1, IQSEC2, MIR4690, FANCF, ACAA2, FRAT2, SP110, SNORD88C, FLCN, METTL15, RILPL2, HACD2, PSMB10, PIGO, RNF25, CFAP210, EXOSC5, ANKRD26, LOC100288637, SPOUT1,
ORAI2, MIR3656, ABCC4, ZNF57, N4BP2L2-IT2, SEMA3F, ZNF629, SLC4A3, BPHL, GLMN, LOC100630923, SLC25A10, ZDHHC18, BBS2, LRRC45, TCEAL8, ZNF300P1, LCAT, CROCC, GPN3, WDR90, MIR4530, LMOD1, DNAJC16, DHX34,
TP53INP2, IDUA, KMT5C, CIAO2B, DCAF1, PRR13, SRGN, TBL3, ABCC3, CBARP, LZIC, CERCAM, MSC, FAM86HP, METTL2B, BCKDHA, F2RL2, POM121C, ZNF527, RPP25L, TEX14, JRKL, ZNF570, DIABLO, LOC400927,
MIR3665, NIT1, IRF9, AIG1, CHCHD4, PMM1, RPLP1, ABHD14B, LSS, SMARCC2, ZNF788P, IL17RA, CHFR, CAPN2, PABPC1L, CFI, CTSD, SAP30, CCNDBP1, WRAP53, PTPN6, FASTKD1, SLC9A5, RMRP, GADD45B,
MOSPD3, MIR1539, TMEM43, ARL2BP, DKC1, ANG, ISY1, CCDC117, SPATA25, CEP78, PCBP1-AS1, ELOF1, CPOX, FHIP2B, TBCB, SCP2, TRIP4, ROCK1P1, MIR3136, TMEM42, TICAM2, SUDS3, FERRY3, ANKRD49, CCDC134,
HTR7P1, CEP135, TCP11L2, FAS-AS1, CETN3, PHETA1, MLKL, RPS8, COQ4, NTAQ1, KATNA1, KCTD5, EOGT, PEX26, SNORA16A, TTLL1, GNRHR2, THAP5, TMEM120A, TMEM44, CDKN2AIP, BAX, TIMM22, CAMK1G, WDR83OS,
ZNF429, TMEM91, MOAP1, YEATS4, KBTBD6, SNHG1, ID2, HTR1B, COPZ2, ZNF25, TP53TG1, ZFP36, ARMC9, LOC100507557, ANKRD36BP1, NSMCE3, PMAIP1, SP2, PPAT, MIR19A, TARS3, LAMTOR2, FANCI, OBSL1, CD24,
ZNF573, ADHFE1, PSMB8, SLC39A8, SLC4A2, WDR83, OPHN1, ABHD14A, MOCS2, AGBL5, SSR4, TK2, PTCD1, TCEAL1, CCDC163, LOC285074, NUBPL, ODAD3, CDC42SE1, ACP2, PRMT9, ZFP82, ESS2, DCTN2, RELL2,
BPNT1, POLR2I, AKR7A2, NEU1, MIR99B, SH3GLB2, MIR1301, ECSCR, PAFAH1B3, PLPPR2, MPHOSPH10, DENND6B, RHNO1, HACL1, TRPV2, FIGNL1, VEPH1, ABCB8, FLJ21408, MLH3, METTL16, GBP3, ZFP41, SCAMP3, SLU7,
CD55, PEX1, HPF1, HEMK1, MIR1282, LOC100506083, CMC4, KIF24, TBC1D25, SLIT2, DNAL1, CDC23, MRPS25, CCDC3, RRAGA, THG1L, MRPL34, TYK2, CPPED1, XKR8, ZNF436, SLC9A3-OT1, GOLPH3L, FAM221B, NOMO1,
SMIM29, FLYWCH1, MIR125A, PLCB3, NFE2L3, GLB1L, MRE11, ARL10, ZNF557, MIR1248, ITPA, ANGEL1, TXNIP, TAF12, C19orf44, DUS3L, PIGA, VPS26B, CMBL, ENDOV, ZNF740, MAN2B2, CCDC7, DPH3, HYAL3,
FXN, PNPO, ZNF738, UBE2A, RFLNB, ESPL1, GPR155, RP9P, DHRS1, CD320, DUSP6, TRIB3, ZBED5, AIP, SLC30A4, SLC39A3, LOC100506368, CLGN, EEF1DP3, TAS2R43, LOC100506469, MSTO1, TOMM40L, PTGER2, FBXL9P,
DMAC2L, USB1, ARGFXP2, GPATCH11, ZSCAN31, MRPS17, MTIF2, SCRIB, RBL1, TMEM219, NANS, RWDD2A, CEP162, IGIP, TNK2, RPS25, MIR20A, NBPF3, NFKBIB, ATP6V1F, POLR2J3, LRRC8B, FIG4, ZNF200, HAGH

Gene set: H3K79me2_astrocyte_hg19_1
